Gene list: PMC6858560-NIHMS1538530-supplement-Supplementary Tables.xlsx-Supplementary Table 22-Supplementary Table 22 Aberrant Splicing Events In TET2 SRSF2 Co-Mutated AML Patients From The Beat-AML Cohort TET2
Species: Homo sapiens
Database: Enrichr library Rummagene transcription factors
Study: PMC6858560
Set type: gene sets mined from supplementary tables of open-access papers
Resource: https://rummagene.com/

Genes (910):
PDK3, APTX, RPAIN, SELENOO, MAPK8IP3, ARMC8, TCFL5, TTC8, PHF12, IPO8, TFRC, EIF2AK4, DPEP2, NIPAL2, ARID1A, HMGCR, DEXI, SUCLG2, GBF1, LARP4B, AKAP10, DTNBP1, BCAP29, PER1, BANF1,
GUF1, IFRD2, JOSD1, SFXN5, SQLE, EIF2B4, TEP1, YTHDC2, PEX7, INTS3, MED16, HCFC1R1, VAPB, BRWD1, MTMR12, MAP3K12, TTF2, ABLIM1, SLC19A1, MANBAL, ACADM, DOP1A, LZTFL1, GPD2, ZDHHC3,
LMF2, ATE1, NUMB, FUZ, PRR12, TNPO3, CSNK1G2, RNF4, MS4A6E, TAMM41, KIZ, GFM2, REST, OSBPL2, LILRB2, SZT2, PSMD4, SCLY, CEP131, TRIP11, RBM10, SLC25A14, D2HGDH, SNRPA1, GTF3C5,
FLOT2, C2CD2L, UPF1, IFT172, PHIP, MTHFD2, AIFM1, MPHOSPH6, ZFP36L1, APC, HTRA2, AAMP, OSGEP, SP140, CCNL2, PWWP2A, TSTD2, BOLA3, EXOC3, MIF4GD, CEP164, B4GALT2, DPM2, ABCA7, IFI27,
NFATC1, KCTD20, CCNY, RBCK1, ACER3, TCF7L2, LIAS, LTO1, TBL2, SCLT1, PPIE, FAM131A, MTRF1L, GTF2H1, RNASEH2B, WIPI2, ANKRA2, KLF6, EZH2, HSPA9, SRSF2, SP140L, RHBDF2, BCL2L2, PRRG4,
FLYWCH1, PTGES3L-AARSD1, CACNA2D4, SLC15A4, MICU2, NDUFAF5, KATNAL1, MX2, SGSM3, P4HTM, SEC24B, RAB44, PLAA, WDPCP, SEC31B, KDM2B, SGPL1, CHD3, ACTR6, PPP2R5D, TYW1, CHUK, SLC15A3, PKN2, DOCK7,
SCARB2, YDJC, ATAD3B, NIFK, RAB34, PRKAR2B, MAPKBP1, TASOR, COQ10A, PUS3, SFSWAP, CTNNA1, TRIM56, GOLGA4, TSPOAP1, ZNF562, TMEM170A, MTA3, IMP4, BRCC3, DICER1, STYXL1, SMARCAD1, NLRC3, FANCI,
MATCAP1, MCFD2, ZFYVE27, LILRB1, MCM7, DPH3P1, NEK4, B4GALT4, CLIP1, NSMCE2, TRAPPC2L, ABCC1, ATF2, TARS3, SLC35H1, USP33, NTMT1, RNH1, FAM193B, MPP1, LST1, RABEP2, JMJD7-PLA2G4B, PHF8, NECAP1,
MADD, DCAKD, EZH1, HDAC7, SMTN, ELMO2, LATS1, PIK3C3, POLDIP3, PRXL2B, DNASE1L1, SPG11, ETV6, YBEY, PAQR3, OGFOD2, NUDT9, NBEAL2, FADS3, SMCHD1, DMAC2, HACE1, RRP7A, OS9, SKAP2,
NDUFAF6, XPC, ASH2L, GALNT7, KIAA0319L, ODF2L, ABCD3, PNKP, B4GALT5, UBN2, WNK1, TNFRSF14, SLFN13, UBE3A, LILRA2, ZBTB7A, MS4A6A, ZBTB48, NFATC2, ATG7, ACP6, NARS2, ECI2, MARK3, HK1,
TRMT2A, TP53BP2, BORA, ALAS1, NDC1, RIMKLB, PCF11, BSDC1, CCT5, WDR7, DONSON, ABHD14B, KLHL5, RAB28, AARS1, IL17RA, CTU2, HMG20A, ZNF280D, FAHD2B, RELCH, MR1, TRIP4, DDX46, KSR1,
CRYZL1, NFS1, DBR1, SMIM29, PDHA1, GFI1B, RC3H2, NT5C2, DCLRE1C, POLR1B, RUFY1, AUP1, RIC8A, TYW1B, ERI1, TNRC18, TMEM259, PIP5K1C, MTO1, SLC38A2, URI1, MAN2A2, TUBGCP5, EHBP1, USP37,
UBA6, GNPAT, AMT, IL6R, EPRS1, ERLIN1, TRAPPC8, TMEM237, ABI2, IFI27L1, HAUS2, MX1, TMEM87B, POLM, NFE2L1, RRP7BP, NOL8, HACL1, PDK1, TECPR1, LILRA4, ATP11A, RFX8, ATAD3A, KDM5C,
PIP4K2A, PLA2G15, VPS33B, EFCAB14, RPRD1A, MAPK9, CBR4, DUS3L, MTA1, FCHSD2, TLE4, RNPS1, ATAD2B, PSMB9, TMEM205, TIMM21, TSEN54, TMEM230, SLC35B2, AP1G2, ENO3, ECHDC1, ZNF707, ATP2C1, WDR74,
METTL17, TTBK2, TPP2, FANCE, SLC25A25, ADPRH, WASHC4, APEH, WDR45, PCNX4, CHD1L, PHF19, ATP8A1, NAGK, UTP15, EIF4G3, MPV17, HSDL1, TRMT1, DPY19L1, ABHD10, PARP9, TMEM150A, B3GALNT2, AP4B1,
CFAP298, THOC6, NRAS, TSPAN14, MAP3K4, PARP6, EWSR1, PHF7, RMP64, CEBPZOS, NARF, GLT8D1, SYNE3, BRMS1L, TBC1D14, SLC25A29, AMPD3, SH3BP2, SLC27A3, BOD1, SUOX, ACSS1, ZNF7, ADGRG1, RNF123,
KMT2B, FAM114A2, DNAH1, PARL, BLZF1, AKAP17A, RGS14, ARHGAP30, UCHL5, SUPV3L1, ALKBH6, ABCB7, PIDD1, OSBPL11, PLGRKT, NUS1, PLA2G4B, B4GALT1, SLTM, MLYCD, DENND4C, SLC5A6, GBE1, KMT5B, MIOS,
MRRF, TPD52L2, PCM1, PCID2, KIF20B, LARP4, AP5Z1, SLC25A26, RBBP5, TMEM216, PLD4, AARSD1, FNBP4, SLC9D1, TMEM141, CCDC88B, LRRK1, ZNF266, UBE3B, CPD, LRPPRC, ANAPC5, DARS1, ATM, ANKRD42,
LILRA1, YBX1, WSB1, ZBED5, MMAB, ITGB3BP, CEP57L1, CD96, PARVG, RSAD1, NTPCR, PRPF4, ARHGEF40, TPCN2, RALGAPB, ST3GAL3, PICK1, YES1, REV3L, LILRA3, KDM4C, LSM1, MTR, RRM2B, VPS8,
STK39, AQP3, RSL1D1, COQ6, TTC27, MYG1, FAAP20, FOXRED1, BMS1, IPO9, PALS1, AARS2, TONSL, ENTPD4, SLC25A45, RANBP10, AMACR, PIGN, GAPVD1, UBE3C, KLC1, ACAP3, SIKE1, CSGALNACT2, PIK3CA,
DCAF8, PCYT2, THUMPD2, FOXK2, WRNIP1, SLFN11, FES, BCS1L, ABTB1, KCNN4, KMT2D, LRRFIP2, AFF4, USP24, LONP2, NUP107, NR1D2, NPHP3, SPICE1, CUL9, RABGAP1, RNF31, ARHGAP19, HSD17B8, ALDH3B1,
WDR77, SRD5A3, EGLN1, ATAD3C, LILRB5, TMC6, MARCHF6, CSF3R, EEF1AKMT2, ARL6IP4, TRIM24, FKBP11, CRYZ, HEATR3, HMBS, EIF1AD, SRD5A1, TBC1D2, IDH1, HIVEP1, PRDM8, GTPBP3, JADE2, MAP4K2, TOR1AIP1,
PPIA, AKAP11, ATRIP, BCKDK, RBM28, CSNK1D, UPP1, ITGB1BP1, SAMD8, CUTA, PPA2, RNF8, KCNQ1, AMBRA1, TRAPPC10, ZCRB1, RARS1, SPCS1, PXMP2, STT3B, DOCK5, IP6K2, NSD1, MORN1, LILRA6,
SLC25A13, CASP8, CEP192, TUBE1, DCK, ROGDI, RABGEF1, TTC13, RPE, MAEA, HUWE1, JDP2, GNPDA2, UBE2K, ACACA, NPRL2, PLEC, FOXM1, PAPOLA, PFDN2, TMUB2, THTPA, RFWD3, MRPL33, SPPL3,
RSRC2, ECHDC2, UBE2O, EMID1, DCAF11, GNAS, NOP9, TUT1, CEP57, CARF, STAT2, IFI27L2, PLCB2, SLC25A43, MICAL2, PLXNB2, PPP3CA, ENTR1, ZMIZ2, GLRX3, NUSAP1, POP5, UBP1, ATP5MF, SRBD1,
PNISR, CAPN7, VPS4B, PPP4R1, SETDB2, DXO, SCAI, SIK3, MCCC1, PHKB, NFKBID, FNTA, ARMC6, DVL1, RBPJ, NUCB2, EIF3B, WDR4, B3GNT5, UBA5, DVL1P1, BSPRY, AKAP17BP, GORASP1, TIMCC,
MOGS, SUPT20H, PPIL3, IFT140, FAM149B1, CNOT1, KPNA1, TRIM11, GMFG, MTOR, GLA, DALRD3, EML2, COQ5, MGA, WIPF1, JARID2, MEGF6, TFB2M, SETD5, TRAPPC1, GGCT, OSBPL3, MSTO1, RPS6KA3,
WDSUB1, CEP43, ZMYND11, POT1, MPI, ZNF316, ARFRP1, MAK16, NLRX1, PKD2, DAXX, ATP6V0A1, BIRC6, ITFG1, RABL3, MTX2, ENTPD6, NGLY1, OTUD5, ABR, TESMIN, USP13, DPH3, DPAGT1, CDK4,
TBCEL, THUMPD3, RABGAP1L, MDH1, NPC2, PPP1R12A, P2RX5, CD300A, SLC26A6, CEP104, OBI1, SEMA4D, PITRM1, NBR1, SLC25A1, KMT5C, ECSIT, TRIT1, DPH2, TAF2, NUDT5, DDIT3, TRPV2, SUGP1, CHTOP,
WDR91, CUTC, CFAP20, PIBF1, IQGAP2, PIGG, STK11IP, CAD, ALKBH8, DMXL1, PELI1, YIF1A, FAM91A1, CPNE1, TARBP1, RTN4, HYPK, BOD1L1, DRAM2, SPAG9, FLAD1, UROD, SCYL1, SLC16A5, LZIC,
INPP5A, USP4, PGPEP1, LGALS8, WDR59, EHMT2, BCL2L12, SLC20A2, ENTREP3, CCDC66, TTC3, BOD1L2, PDIK1L, CNTRL, NET1, POLD2, ARRB2, TMEM184C, EPB41L2, QPCTL, MTMR14, RIT1, GRN, ANKRD13D, NCOR1,
ZNF561, CRLS1, TMCO4, SAMD4B, SUMF2, TRRAP, CHD2, TINF2, GET4, PAQR4, ST7, BRAF, RSKR, KLHL2, RHOT2, HARS2, MLH1, TRIP12, PCK2, RASSF4, POLR3H, RB1CC1, VRK3, N4BP1, SMG1,
PPP1R8, RASA2, STRBP, IQCB1, HCFC2, SYVN1, ELP2, FYN, TMEM65, STAB1, UBXN11, TMEM214, COG4, SMIM19, SNX11, GIGYF2, OTUD3, SETD3, GBA2, RPEL1, TTC14, ITGB1, SESN2, DHX30, ZNF354A,
CNPY4, HCFC1, LIN54, ATG9A, CDK10, SCARB1, MCRIP2, ACOT8, TDRD7, ZNF672, CC2D1B, SCRN2, SUN1, BRD9, PDE3B, MARCHF7, MRNIP, DESI2, KDM5B, LTB4R2, KDM5A, ARFIP2, PPP2R5E, ETFA, NPRL3,
TOP2B, SMPD1, OSBPL7, RUVBL2, STAU2, NDUFAF3, DNASE1, AATF, GALNT6, FHIP2B, ZFYVE21, CLTC, PPOX, TMEM154, RPL29, LATS2, CSNK1G3, PRRC2C, PUM1, CHTF18, MRPL22, PABPC4, KLHL12, VPS45, MSI2,
VPS26C, IRF5, BANP, BDH1, VMP1, MAN2C1, CLK3, INTS13, NOP2, PDZD11, JMJD6, CLK4, SNRNP70, SH2B1, RPP14, NAGLU, COPB2, EIF4E3, ANKMY1, HDAC5, TPRA1, CMPK1, FAHD2A, GPBP1L1, POLL,
IRF3, BLTP3A, RDH11, HSF4, LPGAT1, NAGPA, MEMO1, STRIP1, KAT6B, IMMP1L
